# utilization of nitrogen source: increased

Organism: Saccharomyces cerevisiae S288C
Source: Saccharomyces Genome Database phenotype annotations

The ability to utilize the specified compound as a source of nitrogen.

Genes whose perturbation gives this phenotype (1):
- SHY1 (cytochrome oxidase assembly protein SHY1): null, classical genetics, SHY1 deletion strain shows clear proline consumption PMID:37940488

Further genes annotated to more specific terms (2):
AAC3, DUR3

Child terms with annotated genes: utilization of nitrogen source: increased (glycine) (1); utilization of nitrogen source: increased (urea) (1)
